Organism: Homo sapiens
Source: Probes & Drugs

Targets (4):
- OPRM1 (opioid receptor mu 1): cellular pActivity 5.72
- OPRK1 (opioid receptor kappa 1): cellular pActivity 6.17
- OPRL1 (opioid related nociceptin receptor 1): cellular pActivity 7.92
- OPRD1 (opioid receptor delta 1): cellular pActivity 5.32

Compound: PD091273
